# ICD10:L63

Organism: Homo sapiens
Source: DISEASES (Jensen lab), knowledge channel; confidence from 1 to 5

Genes annotated directly: confidence 5, MedlinePlus (45):
AIRE, BTNL2, CCL2, CLEC16A, CTLA4, CYP27B1, ERBB3, FLG, HLA-A, HLA-C, HLA-DMB, HLA-DQA1, HLA-DQA2, HLA-DQB1, HLA-DQB2, HLA-DRA, HLA-DRB1, HLA-DRB5, HSPA1B, ICOS, IFNG, IKZF4, IL13, IL16, IL1B,
IL1RN, IL2, IL2RA, IL4, KLRK1, LTA, MICA, MIF, MTHFR, NOS3, NOTCH4, PRDX5, PTPN22, RAET1L, STX17, TLR1, TNF, TRAF1, TSBP1, ULBP3
